negative regulation of hematopoietic stem cell proliferation
Rattus norvegicus, Gene Ontology annotations

Any process that stops, prevents or reduces the frequency, rate or extent of hematopoietic stem cell proliferation.

Identifier: GO:1902034
Synonyms: down regulation of hematopoietic stem cell proliferation; down regulation of hemopoietic stem cell proliferation; down-regulation of hematopoietic stem cell proliferation; down-regulation of hemopoietic stem cell proliferation; downregulation of hematopoietic stem cell proliferation; downregulation of hemopoietic stem cell proliferation
Parent terms: is a regulation of hematopoietic stem cell proliferation; is a negative regulation of hemopoiesis; is a negative regulation of stem cell proliferation
Regulates: negatively regulates hematopoietic stem cell proliferation
Aspect: biological process
Evidence codes: ISO sequence orthology; ISS sequence or structural similarity

Genes annotated directly (4):
- Mir222 (microRNA 222): involved in, ISO
- Mir221 (microRNA 221): involved in, ISO
- Irgm (immunity-related GTPase M): involved in, ISS; ISO
- Tsc22d1 (TSC22 domain family, member 1): involved in, ISS; ISO
